T-cell non-Hodgkin lymphoma
Danio rerio, Alliance of Genome Resources disease annotations

A non-Hodgkin lymphoma of T-cell lineage.

Identifier: DOID:0081312
Synonyms: T-Cell Lymphoma; T-Cell Lymphomas
Parent terms: is a non-Hodgkin lymphoma
Child terms with annotated genes: mature T-cell and NK-cell lymphoma (32); anaplastic large cell lymphoma (5); peripheral T-cell lymphoma (24); nasal type extranodal NK/T-cell lymphoma (8); T-cell acute lymphoblastic leukemia (39); acute biphenotypic leukemia (1)
Evidence codes: IEA electronic annotation

Associated genes (9):
- cdkn1a (cyclin dependent kinase inhibitor 1A): marker via orthology, IEA based on CDKN1A (Hsa)
- fgfr1a (fibroblast growth factor receptor 1a): implicated via orthology, IEA based on FGFR1 (Hsa)
- fgfr1b (fibroblast growth factor receptor 1b): implicated via orthology, IEA based on FGFR1 (Hsa)
- ier3 (immediate early response 3): implicated via orthology, IEA based on IER3 (Hsa)
- jak3 (Janus kinase 3 (a protein tyrosine kinase, leukocyte)): implicated via orthology, IEA based on JAK3 (Hsa)
- kdm2bb (lysine demethylase 2B b): implicated via orthology, IEA based on Kdm2b (Rno)
- setd2 (SET domain containing 2, histone lysine methyltransferase): implicated via orthology, IEA based on SETD2 (Hsa)
- tmem260 (transmembrane protein 260): implicated via orthology, IEA based on TMEM260 (Hsa)
- tp53 (tumor protein p53): marker via orthology, IEA based on TP53 (Hsa)

Further genes annotated to more specific terms (69):
abcb4, card11, ccl20a.3, ccl20a.4, ccl20b, ccl20l, ccr6a, ccr6b, cd68, cdkn2, clu, cntn2, cxcr4a, cxcr4b, dnmt3aa, dnmt3ab, dot1l, fas, foxp3a, foxp3b, gpx3, havcr2, hif1aa, hif1ab, hlk,
hmga1a, hmga1b, il10, il4, il6, irf4a, irf4b, irf4l, jak1, junba, junbb, lyl1, mhc2d8.45b1, mhc2dab, mhc2dbb, mhc2dcb, mhc2dgb, myb, nbn, notch1a, notch1b, nup98, otg, pdgfra, phf6,
prdm1a, prdm1b, prdm1c, rc3h1a, rc3h1b, rpl10, rpl11, rpl5a, rpl5b, si:ch211-241b2.5, sod2, srk, stat3, stat4, tal2, tlx1, zeb2a, zeb2b, zgc:56622
